# establishment of body hair or bristle planar orientation (GO:0048104)

Organism: Drosophila melanogaster
Source: FlyEnrichr library GO Biological Process GeneRIF Predicted zscore
Set type: genes predicted for the term from their co-expression with genes already linked to it

Genes (112):
- 18w (18 wheeler)
- ab (abrupt)
- Act5C (Actin 5C)
- Antp (Antennapedia)
- ara (araucan)
- B-H1 (BarH1)
- bou (boudin)
- bowl (brother of odd with entrails limited)
- br (broad)
- Btk (Bruton tyrosine kinase)
- Cad96Ca (Cadherin 96Ca)
- Cad99C (Cadherin 99C)
- CBP (sarcoplasmic calcium-binding protein)
- Cep135 (Centrosomal protein 135kDa)
- ci (cubitus interruptus)
- Cirl (Calcium-independent receptor for alpha-latrotoxin)
- ck (crinkled)
- crb (crumbs)
- CtBP (C-terminal Binding Protein)
- dally (division abnormally delayed)
- DCP2 (Decapping protein 2)
- Delta (delta)
- Dlish (Dachs ligand with SH3s)
- Dll (Distal-less)
- dlp (dally-like)
- drl (derailed)
- ds (dachsous)
- E(spl)m7-HLH (Enhancer of split m7, helix-loop-helix)
- ec (echinus)
- EcR (Ecdysone receptor)
- ed (echinoid)
- Egfr (Epidermal growth factor receptor)
- emc (extra macrochaetae)
- en (engrailed)
- Eph (Eph receptor tyrosine kinase)
- esn (espinas)
- exd (extradenticle)
- eyg (eyegone)
- Fas3 (Fasciclin 3)
- fj (four-jointed)
- fng (fringe)
- fra (frazzled)
- ft (fat)
- fw (furrowed)
- fz (frizzled)
- fz2 (frizzled 2)
- GILT1 (Gamma-interferon-inducible lysosomal thiol reductase 1)
- Gli (Gliotactin)
- grh (grainy head)
- grn (grain)
- gukh (GUK-holder)
- hbs (hibris)
- heph (hephaestus)
- hh (hedgehog)
- hid (head involution defective)
- Hsp27 (Heat shock protein 27)
- hth (homothorax)
- ihog (interference hedgehog)
- Inx2 (Innexin 2)
- Inx3 (Innexin 3)
- jing (jing)
- kkv (krotzkopf verkehrt)
- klar (klarsicht)
- knk (knickkopf)
- magu (magu)
- mav (maverick)
- mid (midline)
- mirr (mirror)
- mth (methuselah)
- N (Notch)
- nkd (naked cuticle)
- nmo (nemo)
- noc (no ocelli)
- Nrg (Neuroglian)
- Nrx-IV (Neurexin IV)
- numb (numb)
- ogre (optic ganglion reduced)
- pk (prickle)
- PlexB (Plexin B)
- pon (partner of numb)
- Psi (P-element somatic inhibitor)
- ptc (patched)
- Ptp10D (Protein tyrosine phosphatase 10D)
- pzg (putzig)
- robo2 (roundabout 2)
- rols (rolling pebbles)
- rst (roughest)
- rump (rumpelstiltskin)
- S (Star)
- salm (spalt major)
- sano (serrano)
- sas (stranded at second)
- sdk (sidekick)
- Sema2b (Semaphorin 2b)
- Ser (Serrate)
- shf (shifted)
- shg (shotgun)
- sinu (sinuous)
- sn (singed)
- so (sine oculis)
- stan (starry night)
- TBPH (TAR DNA-binding protein-43 homolog)
- tkv (thickveins)
- Toll-7 (Toll-7)
- Tollo (tollo)
- trn (tartan)
- ttk (tramtrack)
- uif (uninflatable)
- vari (varicose)
- vn (vein)
- wg (wingless)
- Wnt5 (Wnt oncogene analog 5)
